Disease: familial adenomatous polyposis
Species: Saccharomyces cerevisiae S288C
Database: Alliance of Genome Resources disease annotations
Description: An intestinal disease that is characterized by predisposition to colon cancer.
Identifier: DOID:0050424
Synonyms: adenomatous colonic polyposis; adenomatous intestinal polyposis; adenomatous polyposis coli; Adenomatous Polyposis Colus; Adenomatous Polyposis of the Colon; APC
Parent terms: is a autosomal genetic disease; is a Cronkhite-Canada syndrome; is a Adenomatous Polyps; is a Hereditary Neoplastic Syndromes; is a Colorectal Neoplasms
Child terms with annotated genes: familial adenomatous polyposis 3 (2); familial adenomatous polyposis 4 (1)
Evidence codes: IEA electronic annotation; ISS sequence or structural similarity

Associated genes (2):
- HRR25 (serine/threonine protein kinase HRR25): implicated, ISS based on CSNK1A1 (Hsa), CSNK1D (Hsa) PMID:25860149
- PLC1 (phosphatidylinositol phospholipase C): marker via orthology, IEA based on PLCG1 (Hsa)

Further genes annotated to more specific terms (3):
NTG2, MSH3, NTG1
